# receptor decoy activity

Organism: Canis lupus familiaris
Source: Gene Ontology annotations
Aspect: molecular function
Evidence codes: IEA electronic annotation; ISS sequence or structural similarity

Binding and sequestering a specific receptor ligand to prevent it from binding to its regular receptor.

Genes annotated directly (4):
- NPR3 (natriuretic peptide receptor 3): enables, IEA
- CTLA4 (cytotoxic T-lymphocyte associated protein 4): enables, ISS
- ACKR5 (atypical chemokine receptor 5): enables, IEA
- TNFRSF6B (TNF receptor superfamily member 6b): enables, IEA

Identifier: GO:0140319
Synonyms: decoy receptor
Parent terms: is a molecular sequestering activity
